Organism: Schizosaccharomyces pombe
Source: PomBase single-locus phenotype annotations

Genes whose perturbation gives this phenotype (4):
- csm1 (microtubule-site clamp monopolin complex subunit Csm1/Pcs1): csm1delta (deletion, microscopy) PMID:17627824
- nsk1 (Clp1-interacting, microtubule plus-end binding Nsk1): nsk1-18A (amino_acid_mutation, Not assayed or wild type, microscopy) PMID:22065639
- mde4 (microtubule-site clamp monopolin complex subunit Mde4): mde4delta (deletion, microscopy) PMID:17627824
- clr4 (histone lysine H3-K9 methyltransferase (Suv39) Clr4): clr4delta (deletion, microscopy) PMID:17627824

Phenotype: split kinetochore during vegetative growth
A physical cellular phenotype observed in the vegetative growth phase of the life cycle in which the kinetochore is divided into two or more parts.
Identifier: FYPO:0002650
Synonyms: split kinetochores during vegetative growth
Parent terms: is a abnormal kinetochore morphology during vegetative growth; is a split kinetochore
